# negative regulation of fibroblast apoptotic process (GO:2000270)

Organism: Homo sapiens
Source: miEAA, GO Annotations mature

microRNAs (1):
- hsa-miR-24-3p
